# Carcinoma, Ovarian Epithelial

Organism: Homo sapiens
Source: Comparative Toxicogenomics Database

Marker or mechanism genes (32):
- ABO (ABO, alpha 1-3-N-acetylgalactosaminyltransferase and alpha 1-3-galactosyltransferase): PMID 25581431
- AGER (advanced glycosylation end-product specific receptor): PMID 28811376
- ATAD5 (ATPase family AAA domain containing 5): PMID 25581431
- CAV1 (caveolin 1): PMID 35622184
- CCN2 (cellular communication network factor 2): PMID 30365097
- CLDN7 (claudin 7): PMID 21134740
- CYP3A4 (cytochrome P450 family 3 subfamily A member 4): PMID 35622184
- EHMT2 (euchromatic histone lysine methyltransferase 2): PMID 25115793
- ERBB2 (erb-b2 receptor tyrosine kinase 2): PMID 28811376
- FOS (Fos proto-oncogene, AP-1 transcription factor subunit): PMID 28811376
- GLRA3 (glycine receptor alpha 3): PMID 28811376
- GPX6 (glutathione peroxidase 6): PMID 25581431
- GSTM1 (glutathione S-transferase mu 1): PMID 31569996
- GSTT1 (glutathione S-transferase theta 1): PMID 31569996
- KPNB1 (karyopherin subunit beta 1): PMID 28811376
- MDH2 (malate dehydrogenase 2): PMID 28811376
- MIR145 (microRNA 145): PMID 30365097
- MIR17 (microRNA 17): PMID 30365097
- MIR376C (microRNA 376c): PMID 21224400
- MIR98 (microRNA 98): PMID 30365097
- MTMR14 (myotubularin related protein 14): PMID 30365097
- PHF21A (PHD finger protein 21A): PMID 28811376
- PPP3CA (protein phosphatase 3 catalytic subunit alpha): PMID 30365097
- RAF1 (Raf-1 proto-oncogene, serine/threonine kinase): PMID 28811376
- RSPO1 (R-spondin 1): PMID 25581431
- SOCS7 (suppressor of cytokine signaling 7): PMID 30365097
- STN1 (STN1 subunit of CST complex): PMID 28346442
- SYNPO2 (synaptopodin 2): PMID 25581431
- TMT1B (thiol methyltransferase 1B): PMID 28811376
- TP53 (tumor protein p53): PMID 25535366
- USP32 (ubiquitin specific peptidase 32): PMID 28811376
- WNT4 (Wnt family member 4): PMID 25581431

Identifier: MESH:D000077216
